Organism: Homo sapiens
Source: Enrichr library Descartes Cell Types and Tissue 2021
Set type: marker genes of a cell type
Resource: https://descartes.brotmanbaty.org/bbi/human-gene-expression-during-development/

Genes (78):
- ADAMTS18 (ADAM metallopeptidase with thrombospondin type 1 motif 18)
- PRSS51 (serine protease 51)
- APLN (apelin)
- ADGRL4 (adhesion G protein-coupled receptor L4)
- ESM1 (endothelial cell specific molecule 1)
- ACKR1 (atypical chemokine receptor 1 (Duffy blood group))
- INMT (indolethylamine N-methyltransferase)
- SPNS2 (SPNS lysolipid transporter 2, sphingosine-1-phosphate)
- LIPE (lipase E, hormone sensitive type)
- AOC2 (amine oxidase copper containing 2)
- ANO2 (anoctamin 2)
- PTPRR (protein tyrosine phosphatase receptor type R)
- CD300LG (CD300 molecule like family member g)
- MIR4454 (microRNA 4454)
- F2RL2 (coagulation factor II thrombin receptor like 2)
- NOTCH4 (notch receptor 4)
- TMEM150C (transmembrane protein 150C)
- PRR29 (proline rich 29)
- BTNL9 (butyrophilin like 9)
- TMC1 (transmembrane channel like 1)
- EYS (EGF-like photoreceptor maintenance factor)
- NOS2 (nitric oxide synthase 2)
- C1QTNF9 (C1q and TNF related 9)
- TM4SF1 (transmembrane 4 L six family member 1)
- PLVAP (plasmalemma vesicle associated protein)
- DACH1 (dachshund family transcription factor 1)
- VEGFC (vascular endothelial growth factor C)
- RAMP3 (receptor activity modifying protein 3)
- TAFA2 (TAFA chemokine like family member 2)
- MMRN2 (multimerin 2)
- NOS3 (nitric oxide synthase 3)
- GRIA2 (glutamate ionotropic receptor AMPA type subunit 2)
- EGLN1 (egl-9 family hypoxia inducible factor 1)
- LY86-AS1 (LY86 antisense RNA 1)
- NOX4 (NADPH oxidase 4)
- MADCAM1 (mucosal vascular addressin cell adhesion molecule 1)
- KRTCAP3 (keratinocyte associated protein 3)
- PRCP (prolylcarboxypeptidase)
- AVPR2 (arginine vasopressin receptor 2)
- C2CD4B (C2 calcium dependent domain containing 4B)
- RBP7 (retinol binding protein 7)
- GRIN2A (glutamate ionotropic receptor NMDA type subunit 2A)
- GFRAL (GDNF family receptor alpha like)
- TMEM255B (transmembrane protein 255B)
- PRND (prion like protein doppel)
- FAM167B (family with sequence similarity 167 member B)
- SULT1C2 (sulfotransferase family 1C member 2)
- NRN1 (neuritin 1)
- CCM2L (CCM2 like scaffold protein)
- RN7SL801P (RNA, 7SL, cytoplasmic 801, pseudogene)
- CA4 (carbonic anhydrase 4)
- FAM124B (family with sequence similarity 124 member B)
- SOX7 (SRY-box transcription factor 7)
- FCN3 (ficolin 3)
- RAB3C (RAB3C, member RAS oncogene family)
- IL33 (interleukin 33)
- KITLG (KIT ligand)
- RAPGEF5 (Rap guanine nucleotide exchange factor 5)
- DLL4 (delta like canonical Notch ligand 4)
- GRASLND (glycosaminoglycan regulatory associated long non-coding RNA)
- SLC5A4 (solute carrier family 5 member 4)
- MMP28 (matrix metallopeptidase 28)
- CD93 (CD93 molecule)
- SELE (selectin E)
- SLC9C1 (solute carrier family 9 member C1)
- EFCAB14 (EF-hand calcium binding domain 14)
- PTPRM (protein tyrosine phosphatase receptor type M)
- CLIC5 (CLIC family member 5)
- C1orf115 (chromosome 1 open reading frame 115)
- ZBBX (zinc finger B-box domain containing)
- TMEM88 (transmembrane protein 88)
- SOX17 (SRY-box transcription factor 17)
- CYYR1 (cysteine and tyrosine rich 1)
- TPO (thyroid peroxidase)
- NOSTRIN (nitric oxide synthase trafficking)
- MAPK11 (mitogen-activated protein kinase 11)
- ZDHHC23 (zDHHC palmitoyltransferase 23)
- FLT1 (fms related receptor tyrosine kinase 1)

Gene set: Vascular endothelial cells in Muscle
